Organism: Mus musculus
Source: miEAA, MNDR precursor

microRNAs (55):
- mmu-mir-30d
- mmu-mir-24-1
- mmu-mir-132
- mmu-mir-204
- mmu-mir-323
- mmu-mir-34b
- mmu-mir-10a
- mmu-mir-30a
- mmu-mir-193b
- mmu-mir-206
- mmu-mir-148b
- mmu-mir-222
- mmu-mir-125a
- mmu-mir-29c
- mmu-mir-214
- mmu-mir-331
- mmu-mir-675
- mmu-mir-383
- mmu-mir-210
- mmu-mir-31
- mmu-mir-875
- mmu-mir-30b
- mmu-mir-325
- mmu-mir-380
- mmu-mir-140
- mmu-mir-186
- mmu-mir-134
- mmu-mir-503
- mmu-let-7b
- mmu-mir-212
- mmu-mir-487b
- mmu-mir-668
- mmu-mir-191
- mmu-mir-883a
- mmu-mir-539
- mmu-mir-151
- mmu-let-7e
- mmu-mir-29a
- mmu-mir-433
- mmu-mir-320
- mmu-mir-100
- mmu-mir-17
- mmu-mir-181c
- mmu-mir-770
- mmu-mir-296
- mmu-mir-99a
- mmu-mir-434
- mmu-mir-150
- mmu-mir-494
- mmu-mir-146a
- mmu-mir-23b
- mmu-mir-384
- mmu-mir-376b
- mmu-mir-431
- mmu-mir-291b

microRNA set: Chronic pain
